Set: Other open wound of head and face
Species: Homo sapiens
Database: Enrichr library PheWeb 2019
Set type: genes mapped to variants associated with a trait
Resource: http://pheweb.sph.umich.edu/

Genes (22):
- AL445989.1
- AUTS2 (activator of transcription and developmental regulator AUTS2)
- CNTNAP2 (contactin associated protein 2)
- COL6A5 (collagen type VI alpha 5 chain)
- DHX35 (DEAH-box helicase 35)
- EFR3B (EFR3 homolog B)
- FBXO2 (F-box protein 2)
- FRMPD4 (FERM and PDZ domain containing 4)
- GFRA1 (GDNF family receptor alpha 1)
- IRX6 (iroquois homeobox 6)
- LHFPL3 (LHFPL tetraspan subfamily member 3)
- MRPS28 (mitochondrial ribosomal protein S28)
- QTGAL (queuosine-tRNA galactosyltransferase)
- RNASE9 (ribonuclease A family member 9 (inactive))
- RP11-105C20.2
- SLC15A4 (solute carrier family 15 member 4)
- SMYD3 (SET and MYND domain containing 3)
- TENM2 (teneurin transmembrane protein 2)
- TMEM132D (transmembrane protein 132D)
- TMTC1 (transmembrane O-mannosyltransferase targeting cadherins 1)
- TPD52 (tumor protein D52)
- ZNF385D (zinc finger protein 385D)
